# increased endolymph production

Organism: Mus musculus
Source: Mouse Genome Informatics, Mammalian Phenotype annotations of single-gene genotypes

increased synthesis of the fluid that is normally contained within the membranous labyrinth of the inner ear

Genes whose perturbation gives this phenotype (1):
- Cachd1 (cache domain containing 1): Cachd1<em1Kjn>/Cachd1<em1Kjn> PMID:34388681

Identifier: MP:0004886
Synonyms: increased endolympha production; increased Scarpa fluid production; increased Scarpa liquor production
Parent terms: is a abnormal endolymph physiology
